GO term: MDA-5 signaling pathway
Species: Homo sapiens
Database: Gene Ontology annotations
Description: The series of molecular signals initiated by the binding of dsRNA from another organism to the cytoplasmic pattern recognition receptor (PRR) MDA-5 (also known as IFIH1). MDA-5 detects RNA synthesized during viral replication or shed by non-viral pathogens, and triggers a signaling pathway to protect the host against infection, for example by inducing the expression of cytokines.
Identifier: GO:0039530
Synonyms: IFIH1 signaling pathway; MDA-5 signalling pathway; melanoma differentiation-associated gene 5 signaling pathway
Parent terms: is a cytoplasmic pattern recognition receptor signaling pathway
Aspect: biological process
Evidence codes: IBA biological aspect of ancestor; IDA direct assay; IMP mutant phenotype; TAS traceable author statement

Genes annotated directly (4):
- IFIH1 (interferon induced with helicase C domain 1): involved in, IDA PMID:17600090; IMP PMID:19211564; IDA PMID:33727702; IBA
- IRF3 (interferon regulatory factor 3): involved in, TAS PMID:16979567
- IRF7 (interferon regulatory factor 7): involved in, TAS PMID:16979567
- OAS3 (2'-5'-oligoadenylate synthetase 3): involved in, IMP (occurs in macrophage; part of defense response to virus) PMID:30078389
